# GPCRs class C metabotropic glutamate pheromone

Organism: Homo sapiens
Source: Harmonizome dataset WikiPathways Pathways 2024
Set type: pathway
Association: protein-pathway associations from curated pathways
Measurement: association by literature curation

Genes (15):
- CASR (calcium sensing receptor)
- GABBR1 (gamma-aminobutyric acid type B receptor subunit 1)
- GABBR2 (gamma-aminobutyric acid type B receptor subunit 2)
- GPRC5A (G protein-coupled receptor class C group 5 member A)
- GPRC5B (G protein-coupled receptor class C group 5 member B)
- GPRC5C (G protein-coupled receptor class C group 5 member C)
- GPRC5D (G protein-coupled receptor class C group 5 member D)
- GRM1 (glutamate metabotropic receptor 1)
- GRM2 (glutamate metabotropic receptor 2)
- GRM3 (glutamate metabotropic receptor 3)
- GRM4 (glutamate metabotropic receptor 4)
- GRM5 (glutamate metabotropic receptor 5)
- GRM6 (glutamate metabotropic receptor 6)
- GRM7 (glutamate metabotropic receptor 7)
- GRM8 (glutamate metabotropic receptor 8)

Link: https://www.wikipathways.org/pathways/WP501.html
